Organism: Homo sapiens
Source: MSigDB 2026.2.Hs, Human Phenotype Ontology

Members (170):
BCL10, FOXJ1, BCL6, DOCK2, PTPN22, SMPD1, TERT, STAT4, DNAH11, KIF1B, UFD1, DNAAF4, CFAP300, DNAAF5, SFTPA2, SDHC, CLXN, UBA1, STAT1, HIRA, ZMYND10, ABCA3, PDCD1, CCDC40, ODAD3,
STN1, DNAH5, MUC5B, DRC4, HSPB8, HLA-DPB1, TSC1, DNAH7, TLR4, NME8, DRC2, GBA1, HBG1, CTLA4, LAMA2, DSP, CFAP54, ARVCF, UBAC2, MALT1, COL3A1, BMPR2, MYD88, DNAH9, B2M,
PAX3, KLF1, CFAP298, CCNO, IL12A, CAV1, PDGFRA, BACH2, HLA-DPA1, LPIN2, RSPH9, ODAD1, ODAD2, ASAH1, SPEF2, FOXP1, DPP9, DNAH1, C1QB, DNAJB13, DNAAF1, SLC41A1, GINS3, RTEL1, LRRC56,
DNAI1, GAS2L2, DAW1, SDHA, CYBB, KLRC4, IL23R, IFNGR1, CCN2, IKZF2, HBB, COMT, BRWD1, PRIM1, FASLG, BCL2, STAT3, SFTPC, RAG1, OFD1, SLC34A2, HLA-DRB1, ATP11A, HLA-B, SFTPB,
MEFV, SFTPA1, PLEC, RSPH1, CXCR4, CFAP221, NEK10, IL10, HBG2, PRTN3, C4A, SEC24C, MCIDAS, HYDIN, RAG2, DRC1, DNAAF19, SPAG1, DCLRE1C, DNAAF11, DNAI2, ODAD4, DNAL1, TERC, CASP10,
IL2RA, RSPH3, TP73, RPGR, CAPNS1, NHEJ1, CCR1, EIF2AK4, NKX2-1, CCR6, ESAM, DNAAF6, DNAAF3, FAS, TTC12, TBX1, RSPH4A, DNAAF2, BIRC3, CFAP74, BCL11A, FAM13A, B3GALT6, IFIH1, CSF2RA,
RAB27A, SDHB, LTBP4, JMJD1C, RREB1, BTNL2, IRF5, ERAP1, IL12A-AS1, CSF2RB, TSC2, PARN, CCDC39, STK36, NCF2, AGR2, NME5, GP1BB, RIPK4, OCRL

Gene list: HP_ABNORMAL_PULMONARY_THORACIC_IMAGING_FINDING
Abnormal pulmonary thoracic imaging finding. This term groups terms representing abnormal findings derived from chest X-ray investigation of the lung. In general, lung abnormalities can manifest as opacities (areas of increased density) or as regions with decreased density. []
Exact source: HP:0031983
